Disease: kyphosis
Species: Homo sapiens
Database: Alliance of Genome Resources disease annotations
Description: A bone structure disease that has material basis in an abnormal curvature located in vertebral column.
Identifier: DOID:4667
Synonyms: kyphoses; kyphosis deformity of spine
Parent terms: is a Spinal Curvatures
Child terms with annotated genes: Kahrizi syndrome (1); parastremmatic dwarfism (1); Scheuermann's disease (2); Kyphoscoliosis (1)
Evidence codes: IAGP association of genotype and phenotype

Associated genes (1):
- ELP1 (elongator acetyltransferase complex subunit 1): implicated, IAGP PMID:11097445

Further genes annotated to more specific terms (5):
- CLEC3B (C-type lectin domain family 3 member B)
- TRPV4 (transient receptor potential cation channel subfamily V member 4)
- NFIX (nuclear factor I X)
- SRD5A3 (steroid 5 alpha-reductase 3)
- FKBP14 (FKBP prolyl isomerase 14)
